Organism: Homo sapiens
Source: Harmonizome
curated annotations of genes with biological processes

BHMT (regulation of homocysteine metabolic process; Any process that modulates the frequency, rate or extent of the chemical reactions and pathways involving homocysteine, the amino acid alpha-amino-gamma-mercaptobutanoic acid. (Gene Ontology, GO_0050666))
CXCR2, EGR1 (cellular response to interleukin-8)
ABCB1 (isoprenoid transport; The directed movement of isoprenoids into, out of or within a cell, or between cells, by means of some agent such as a transporter or pore. Isoprenoids comprise a group of compounds containing or derived from linked isoprene (3-methyl-2-butenylene) residues. (Gene Ontology, GO_0046864))
PAX2, PAX8 (kidney field specification; The process that results in the delineation of regions of the embryo into the area in which the kidney rudiment will develop. (Gene Ontology, GO_0072004))
ACHE, COLQ (acetylcholine catabolic process in synaptic cleft; The chemical reactions and pathways resulting in the breakdown of acetylcholine that occurs in the synaptic cleft during synaptic transmission. (Gene Ontology, GO_0001507))
SLC25A26 (S-adenosyl-L-methionine transport; The directed movement of S-adenosylmethionine, S-(5'-adenosyl)-L-methionine, an important intermediate in one-carbon metabolism, into, out of or within a cell, or between cells, by means of some agent such as a transporter or pore. (Gene Ontology, GO_0015805))
FGFR2, FLG2, KLK14, WNT10A (epidermis morphogenesis; The process in which the anatomical structures of the epidermis are generated and organized. The epidermis is the outer epithelial layer of a plant or animal, it may be a single layer that produces an extracellular material (e.g. the cuticle of arthropods) or a complex stratified squamous epithelium, as in the case of many vertebrate species. (Gene Ontology, GO_0048730))
PAPSS1, PAPSS2 (sulfate assimilation; The pathways by which inorganic sulfate is processed and incorporated into sulfated compounds. (Gene Ontology, GO_0000103))
CTSL, HCAR2, IL6, IRF3, PLEKHO2 (myeloid cell apoptotic process; Any apoptotic process in a myeloid cell, a cell of the monocyte, granulocyte, mast cell, megakaryocyte, or erythroid lineage. (Gene Ontology, GO_0033028))
ALOX5 (leukotriene A4 biosynthetic process)
DSG2, HOPX, ID2, IRX3, NKX2-5, TBX5 (His-Purkinje system development)
PAX2, PAX8 (pattern specification involved in pronephros development; Any developmental process that results in the creation of defined areas or spaces within the pronephros to which cells respond and eventually are instructed to differentiate. (Gene Ontology, GO_0039017))
AOC1, GCH1, SNCA, TGFB2, TH (dopamine biosynthetic process; The chemical reactions and pathways resulting in the formation of dopamine, a catecholamine neurotransmitter and a metabolic precursor of noradrenaline and adrenaline. (Gene Ontology, GO_0042416))
ANXA6, NPPC, TSKU (growth plate cartilage chondrocyte differentiation; The process in which a chondroblast acquires specialized structural and/or functional features of a chondrocyte that will contribute to the growth of a bone. A chondrocyte is a polymorphic cell that forms cartilage. (Gene Ontology, GO_0003418))
HNMT (histamine catabolic process; The chemical reactions and pathways resulting in the breakdown of histamine, a physiologically active amine, found in plant and animal tissue and released from mast cells as part of an allergic reaction in humans. (Gene Ontology, GO_0001695))
HSBP1, HSBP1L1, HSPA1A, HSPA1B, HSPA6, RBBP7 (cellular heat acclimation; Any process that increases heat tolerance of a cell in response to high temperatures. (Gene Ontology, GO_0070370))
NUDT16 (dITP catabolic process; The chemical reactions and pathways resulting in the breakdown of dITP, a deoxyinosine phosphate compound having a triphosphate group at the 5'-position. (Gene Ontology, GO_0035863))
CDKN2A, MEF2C, SIRT1 (positive regulation of macrophage apoptotic process; Any process that activates or increases the frequency, rate or extent of macrophage apoptotic process. (Gene Ontology, GO_2000111))
MAPT (regulation of diacylglycerol kinase activity)
SORL1 (regulation of choline O-acetyltransferase activity; Any process that modulates the frequency, rate or extent of choline O-acetyltransferase activity. (Gene Ontology, GO_1902769))
CR1, ID2, INHA, INHBA, SFRP1 (negative regulation of B cell differentiation; Any process that stops, prevents, or reduces the frequency, rate or extent of B cell differentiation. (Gene Ontology, GO_0045578))
JAML, CD177, PECAM1, PIK3CD, PIK3CG, PRTN3 (neutrophil extravasation; The migration of a neutrophil from the blood vessels into the surrounding tissue. (Gene Ontology, GO_0072672))
MESP1, MESP2, RIPPLY1, RIPPLY2 (somite rostral/caudal axis specification; The establishment, maintenance and elaboration of the rostro-caudal axis of a somite, prior to the morphological formation of a somite boundary. (Gene Ontology, GO_0032525))
ATF5, RORA, SHH (cerebellar granule cell precursor proliferation; The multiplication or reproduction of neuroblasts that will give rise to granule cells. A granule cell is a glutamatergic interneuron found in the cerebellar cortex. (Gene Ontology, GO_0021930))
CDHR2, CEL, PAK1, PTPRJ, SMO, YAP1 (contact inhibition; The cellular process in which cells stop growing or dividing in response to increased cell density. (Gene Ontology, GO_0060242))
CD81, DCSTAMP, OCSTAMP, SH3PXD2A, TCTA, TNFRSF11A (multinuclear osteoclast differentiation; The process in which a relatively unspecialized monocyte acquires the specialized features of a multinuclear osteoclast. An osteoclast is a specialized phagocytic cell associated with the absorption and removal of the mineralized matrix of bone tissue. (Gene Ontology, GO_0072674))
ACD, POT1, TINF2, WRAP53 (telomere assembly; A cellular process that results in the aggregation, arrangement and bonding together of a set of components to form a telomere at a non-telomeric double-stranded DNA end. A telomere is a terminal region of a linear chromosome that includes telomeric DNA repeats and associated proteins. (Gene Ontology, GO_0032202))
GDF1 (response to mycotoxin; Any process that results in a change in state or activity of a cell or an organism (in terms of movement, secretion, enzyme production, gene expression, etc.) as a result of a mycotoxin stimulus. A mycotoxin is a toxic chemical substance produced by fungi. (Gene Ontology, GO_0010046))
MTARC1, MTARC2, THAP4 (nitrate metabolic process; The chemical reactions and pathways involving nitrates, inorganic or organic salts and esters of nitric acid. (Gene Ontology, GO_0042126))
IL6 (glucagon secretion; The regulated release of glucagon from secretory granules in the A (alpha) cells of the pancreas (islets of Langerhans). (Gene Ontology, GO_0070091))

Collection: GO Biological Process Annotations 2023
